# STAT5A (signal transducer and activator of transcription 5A)

Organism: Homo sapiens
Source: LncTarD

Positively regulated targets (1):
- HNRNPKP2 (heterogeneous nuclear ribonucleoprotein K pseudogene 2): Gastric cancer, cell metastasis(+); PMID 28403883
